5'-3' RNA polymerase activity (GO:0034062)
Caenorhabditis elegans, WormEnrichr library GO Molecular Function 2018

Set type: genes annotated to a Gene Ontology molecular function

Genes (26):
- ama-1 (DNA-directed RNA polymerase II subunit RPB1)
- ego-1 (RNA-directed RNA polymerase)
- elpc-1 (Elongator complex protein 1)
- F10E9.4 (uncharacterized protein)
- rpac-19 (putative DNA-directed RNA polymerases I and III subunit RPAC2)
- rpac-40 (DNA-directed RNA polymerases I and III subunit RPAC1)
- rpb-10 (DNA-directed RNA polymerases I, II, and III subunit RPABC5)
- rpb-11 (putative DNA-directed RNA polymerase II subunit RPB11)
- rpb-2 (DNA-directed RNA polymerase II subunit RPB2)
- rpb-3 (DNA-directed RNA polymerase RpoA/D/Rpb3-type domain-containing protein)
- rpb-4 (RNA polymerase Rpb4/RPC9 core domain-containing protein)
- rpb-5 (DNA-directed RNA polymerases I, II, and III subunit RPABC1)
- rpb-6 (putative DNA-directed RNA polymerases I, II, and III subunit RPABC2)
- rpb-7 (DNA-directed RNA polymerase II subunit RPB7)
- rpb-9 (DNA-directed RNA polymerase II subunit rpb-9)
- rpc-1 (DNA-directed RNA polymerase subunit)
- rpc-11 (DNA-directed RNA polymerase subunit;TFIIS-type domain-containing protein)
- rpc-2 (DNA-directed RNA polymerase subunit beta)
- rpc-25 (DNA-directed RNA polymerase III subunit RPC8)
- rpoa-1 (DNA-directed RNA polymerase I subunit RPA1;DNA-directed RNA polymerase subunit)
- rpoa-12 (DNA-directed RNA polymerase subunit)
- rpoa-2 (DNA-directed RNA polymerase I subunit RPA2 homolog)
- rpom-1 (DNA-directed RNA polymerase)
- rrf-1 (RNA-directed RNA polymerase)
- rrf-2 (RNA-directed RNA polymerase)
- rrf-3 (RNA-directed RNA polymerase)
